Organism: Caenorhabditis elegans
Source: WormEnrichr library RNAi Phenotypes WormBase 2018
Set type: genes associated with a phenotype

Genes (26):
air-2 apc-1 aspm-1 cdc-25.1 cyp-31A2 cyp-31A3 cyp-31A5 gsp-1 gsp-2 H04D03.6 ify-1 K06A5.2 klp-15 klp-16 lig-4 mei-1 mei-2 nex-2 pph-4.1 rec-8 rsa-2 scc-3 sep-1 tac-1 tra-1
Y41C4A.7

Set: meiosis defective early emb WBPhenotype:0001041
